Set: Ubiquitin specific protease domain
Species: Saccharomyces cerevisiae
Database: YeastEnrichr library InterPro Domains 2019
Set type: genes whose proteins contain a domain or belong to a family

Genes (18):
- UBP1 (ubiquitin-specific protease UBP1)
- UBP15 (ubiquitin-specific protease UBP15)
- UBP13 (ubiquitin-specific protease UBP13)
- UBP2 (ubiquitin-specific protease UBP2)
- UBP8 (ubiquitin-specific protease UBP8)
- UBP10 (ubiquitin-specific protease UBP10)
- UBP14 (ubiquitin-specific protease UBP14)
- UBP12 (putative ubiquitin-specific protease UBP12)
- UBP11 (ubiquitin-specific protease UBP11)
- UBP9 (putative ubiquitin-specific protease UBP9)
- UBP7 (ubiquitin-specific protease UBP7)
- UBP16 (putative ubiquitin-specific protease UBP16)
- UBP6 (ubiquitin-specific protease UBP6)
- SAD1 (mRNA splicing protein SAD1)
- UBP5 (putative ubiquitin-specific protease UBP5)
- UBP3 (mRNA-binding ubiquitin-specific protease UBP3)
- DOA4 (ubiquitin-specific protease DOA4)
- PAN2 (poly(A)-specific ribonuclease)
